NPTX1 (Homo sapiens): relations recorded in curated interaction databases

NPTX1 interacts with ABHD17B (BioGRID) [PMID 33961781]; ADRB2 (IntAct/BioGRID) [PMID 28298427]; BMP7 (BioGRID) [PMID 26186194]; C1QA (BioGRID) [PMID 33961781]; CANX (BioGRID) [PMID 35271311]; CCL3 (BioGRID) [PMID 33961781]; CD160 (BioGRID) [PMID 33961781]; CD8A (BioGRID) [PMID 33961781]; CD96 (IntAct/BioGRID) [PMID 26186194, 28514442, 33961781]; CHST10 (IntAct/BioGRID) [PMID 26186194, 28514442]; CST9L (BioGRID) [PMID 33961781]; CYB5D2 (IntAct/BioGRID) [PMID 28514442]; DAG1 (BioGRID) [PMID 33961781]; DEFA1 (IntAct/BioGRID) [PMID 28514442]; DEFA1B (IntAct/BioGRID) [PMID 28514442]; DEFB136 (BioGRID) [PMID 33961781]; EFNA2 (BioGRID) [PMID 33961781]; ELAVL1 (BioGRID) [PMID 19322201]; ELSPBP1 (BioGRID) [PMID 33961781]; EPHA7 (IntAct/BioGRID) [PMID 28514442]; FCGR3B (IntAct/BioGRID) [PMID 26186194, 28514442]; FGF19 (BioGRID) [PMID 33961781]; FUT8 (BioGRID) [PMID 33961781]; GDF3 (IntAct/BioGRID) [PMID 28514442, 33961781]; GPIHBP1 (BioGRID) [PMID 33961781].
NPTX1 interacts with GXYLT1 (IntAct/BioGRID) [PMID 28514442]; HSD11B1 (IntAct/BioGRID) [PMID 28514442]; HSPA5 (BioGRID) [PMID 33961781]; IDUA (BioGRID) [PMID 33961781]; IFI30 (IntAct/BioGRID) [PMID 28514442]; IGFL1 (BioGRID) [PMID 33961781]; IL12RB1 (IntAct/BioGRID) [PMID 28514442]; IL25 (BioGRID) [PMID 33961781]; LCN9 (BioGRID) [PMID 33961781]; LIPF (IntAct/BioGRID) [PMID 28514442]; LRP2 (BioGRID) [PMID 33961781]; LY86 (BioGRID) [PMID 33961781]; LYPD1 (IntAct/BioGRID) [PMID 28514442, 33961781]; LYPD4 (IntAct/BioGRID) [PMID 28514442, 33961781]; LYZL1 (IntAct/BioGRID) [PMID 28514442]; LYZL2 (IntAct/BioGRID) [PMID 28514442, 33961781]; MAPT (IntAct/BioGRID) [PMID 32357304]; MMP10 (IntAct/BioGRID) [PMID 28514442]; NADK2 (BioGRID) [PMID 22939629]; NAPSA (IntAct/BioGRID) [PMID 28514442]; NECTIN3 (IntAct/BioGRID) [PMID 26186194, 28514442, 33961781]; NGLY1 (BioGRID) [PMID 33961781]; NIT2 (BioGRID) [PMID 22939629]; NPTX2 (BioGRID/HPRD) [PMID 9261167, 10748068, 33961781]; NPTXR (BioGRID/HPRD) [PMID 9261167, 10748068, 33961781].
NPTX1 interacts with OGN (IntAct/BioGRID) [PMID 26186194, 28514442, 33961781]; OPA1 (BioGRID) [PMID 22939629]; OS9 (BioGRID) [PMID 33961781]; OSBP (BioGRID) [PMID 35271311]; PLD3 (BioGRID) [PMID 35007762]; PLXDC2 (BioGRID) [PMID 33961781]; PNLIPRP1 (IntAct/BioGRID) [PMID 28514442]; PPP2CA (IntAct/BioGRID) [PMID 26496610]; PRNP (IntAct/BioGRID) [PMID 29791485]; PTCH1 (IntAct/BioGRID) [PMID 28514442]; RCN2 (HPRD) [PMID 9261167, 10748068]; SIAE (IntAct/BioGRID) [PMID 26186194, 28514442]; SLC51A (BioGRID) [PMID 26496610]; TAFAZZIN (IntAct/BioGRID) [PMID 28514442]; TCOF1 (BioGRID) [PMID 22939629]; TCTN1 (IntAct/BioGRID) [PMID 28514442, 33961781]; TGOLN2 (BioGRID) [PMID 35696571]; THSD4 (BioGRID) [PMID 33961781]; TM2D3 (IntAct/BioGRID) [PMID 28514442]; TMEM132A (IntAct/BioGRID) [PMID 26496610]; TMPRSS4 (BioGRID) [PMID 34709727]; TRIM25 (BioGRID) [PMID 29117863]; TRIM7 (BioGRID) [PMID 33961781]; WNT5A (IntAct/BioGRID) [PMID 28514442]; WNT7A (IntAct/BioGRID) [PMID 28514442, 33961781].
NPTX1 interacts with ZPBP2 (IntAct/BioGRID) [PMID 26186194, 28514442, 33961781].